Gene set: Transport of vitamins, nucleosides, and related molecules
Species: Homo sapiens
Database: Harmonizome dataset Reactome Pathways 2024
Link: https://reactome.org/PathwayBrowser/#/R-HSA-425397
Set type: pathway
Association: protein-pathway associations from curated pathways
Measurement: association by literature curation

Genes (43):
- APOD (apolipoprotein D)
- ARL2 (ARF like GTPase 2)
- ARL2BP (ARF like GTPase 2 binding protein)
- AVP (arginine vasopressin)
- LCN1 (lipocalin 1)
- LCN12 (lipocalin 12)
- LCN15 (lipocalin 15)
- LCN9 (lipocalin 9)
- PDZD11 (PDZ domain containing 11)
- SLC16A2 (solute carrier family 16 member 2)
- SLC25A4 (solute carrier family 25 member 4)
- SLC25A5 (solute carrier family 25 member 5)
- SLC25A6 (solute carrier family 25 member 6)
- SLC27A1 (solute carrier family 27 member 1)
- SLC27A4 (solute carrier family 27 member 4)
- SLC27A6 (solute carrier family 27 member 6)
- SLC28A1 (solute carrier family 28 member 1)
- SLC28A2 (solute carrier family 28 member 2)
- SLC28A3 (solute carrier family 28 member 3)
- SLC29A1 (solute carrier family 29 member 1 (Augustine blood group))
- SLC29A2 (solute carrier family 29 member 2)
- SLC29A3 (solute carrier family 29 member 3)
- SLC29A4 (solute carrier family 29 member 4)
- SLC33A1 (solute carrier family 33 member 1)
- SLC35A1 (solute carrier family 35 member A1)
- SLC35A2 (solute carrier family 35 member A2)
- SLC35A3 (solute carrier family 35 member A3)
- SLC35B2 (solute carrier family 35 member B2)
- SLC35B3 (solute carrier family 35 member B3)
- SLC35B4 (solute carrier family 35 member B4)
- SLC35C1 (solute carrier family 35 member C1)
- SLC35D1 (solute carrier family 35 member D1)
- SLC35D2 (solute carrier family 35 member D2)
- SLC5A6 (solute carrier family 5 member 6)
- SLCO1A2 (solute carrier organic anion transporter family member 1A2)
- SLCO1B1 (solute carrier organic anion transporter family member 1B1)
- SLCO1B3 (solute carrier organic anion transporter family member 1B3)
- SLCO1C1 (solute carrier organic anion transporter family member 1C1)
- SLCO2A1 (solute carrier organic anion transporter family member 2A1)
- SLCO2B1 (solute carrier organic anion transporter family member 2B1)
- SLCO3A1 (solute carrier organic anion transporter family member 3A1)
- SLCO4A1 (solute carrier organic anion transporter family member 4A1)
- SLCO4C1 (solute carrier organic anion transporter family member 4C1)
